heregulin
Homo sapiens, Harmonizome dataset GeneRIF Biological Term Annotations

Set type: biological term
Association: gene-biological term associations from literature-supported statements describing functions of genes
Measurement: association by literature curation

Genes (16):
AKT1, ARF3, BRCA1, CD44, CDH1, E2F1, EGFR, ERBB2, ERBB3, ERBB4, NRG1, PA2G4, PPARG, PREX1, PRL, VEGFA
